Organism: Caenorhabditis elegans
Source: Gene Ontology annotations
Aspect: biological process
Evidence codes: IMP mutant phenotype

Genes annotated directly (1):
- pmr-1 (Calcium-transporting ATPase): involved in, IMP PMID:15670846

Further genes annotated to more specific terms (6):
- clp-1 (Calpain clp-1)
- cpna-3 (VWFA domain-containing protein)
- cpna-4 (Copine C-terminal domain-containing protein)
- cpna-5 (Copine family protein 5)
- gem-4 (Nicotinic receptor-associated protein 1)
- nra-1 (Nicotinic receptor-associated protein 1)

GO term: response to calcium ion
Any process that results in a change in state or activity of a cell or an organism (in terms of movement, secretion, enzyme production, gene expression, etc.) as a result of a calcium ion stimulus.
Identifier: GO:0051592
Synonyms: response to Ca2+ ion
Parent terms: is a response to metal ion
Child terms with annotated genes: cellular response to calcium ion (6)
